commitment complex (GO:0000243)
Homo sapiens, miEAA, GO Annotations indirect mature

microRNAs (251):
hsa-let-7d-3p, hsa-miR-1205, hsa-miR-1206, hsa-miR-1207-5p, hsa-miR-1226-5p, hsa-miR-124-3p, hsa-miR-1247-3p, hsa-miR-1252-5p, hsa-miR-1262, hsa-miR-1273h-5p, hsa-miR-1281, hsa-miR-1285-3p, hsa-miR-1304-3p, hsa-miR-1306-5p, hsa-miR-1307-3p, hsa-miR-1343-3p, hsa-miR-142-5p, hsa-miR-148b-3p, hsa-miR-149-3p, hsa-miR-1827, hsa-miR-183-3p, hsa-miR-183-5p, hsa-miR-185-3p, hsa-miR-1908-3p, hsa-miR-1909-3p,
hsa-miR-190a-3p, hsa-miR-1910-3p, hsa-miR-192-5p, hsa-miR-193b-3p, hsa-miR-196a-3p, hsa-miR-196a-5p, hsa-miR-2053, hsa-miR-21-5p, hsa-miR-210-3p, hsa-miR-215-5p, hsa-miR-218-5p, hsa-miR-23a-5p, hsa-miR-23b-5p, hsa-miR-24-3p, hsa-miR-2467-3p, hsa-miR-25-3p, hsa-miR-26b-5p, hsa-miR-2861, hsa-miR-3064-3p, hsa-miR-3065-5p, hsa-miR-30b-3p, hsa-miR-30c-1-3p, hsa-miR-30c-2-3p, hsa-miR-3120-3p, hsa-miR-3122,
hsa-miR-3144-5p, hsa-miR-3148, hsa-miR-3155a, hsa-miR-3155b, hsa-miR-3163, hsa-miR-3165, hsa-miR-3178, hsa-miR-3184-5p, hsa-miR-3187-3p, hsa-miR-3187-5p, hsa-miR-3190-3p, hsa-miR-32-5p, hsa-miR-324-3p, hsa-miR-330-3p, hsa-miR-337-3p, hsa-miR-340-5p, hsa-miR-3529-3p, hsa-miR-3612, hsa-miR-363-3p, hsa-miR-3665, hsa-miR-367-3p, hsa-miR-3689a-3p, hsa-miR-3689b-3p, hsa-miR-3689c, hsa-miR-3714,
hsa-miR-377-5p, hsa-miR-383-3p, hsa-miR-3911, hsa-miR-3913-5p, hsa-miR-3929, hsa-miR-410-3p, hsa-miR-423-5p, hsa-miR-424-3p, hsa-miR-4257, hsa-miR-4284, hsa-miR-4318, hsa-miR-4330, hsa-miR-4418, hsa-miR-4422, hsa-miR-4432, hsa-miR-4434, hsa-miR-4435, hsa-miR-4442, hsa-miR-4452, hsa-miR-4456, hsa-miR-4470, hsa-miR-4478, hsa-miR-4485-5p, hsa-miR-4486, hsa-miR-4492,
hsa-miR-4498, hsa-miR-4505, hsa-miR-4508, hsa-miR-450a-1-3p, hsa-miR-4516, hsa-miR-4529-5p, hsa-miR-4531, hsa-miR-4537, hsa-miR-454-5p, hsa-miR-455-3p, hsa-miR-4638-5p, hsa-miR-4649-3p, hsa-miR-4665-3p, hsa-miR-4668-5p, hsa-miR-4676-5p, hsa-miR-4680-5p, hsa-miR-4685-5p, hsa-miR-4688, hsa-miR-4698, hsa-miR-4699-3p, hsa-miR-4701-3p, hsa-miR-4701-5p, hsa-miR-4721, hsa-miR-4722-5p, hsa-miR-4728-5p,
hsa-miR-4736, hsa-miR-4738-3p, hsa-miR-4743-5p, hsa-miR-4751, hsa-miR-4763-3p, hsa-miR-4766-5p, hsa-miR-4767, hsa-miR-4768-3p, hsa-miR-4772-3p, hsa-miR-4793-3p, hsa-miR-484, hsa-miR-485-5p, hsa-miR-486-3p, hsa-miR-490-3p, hsa-miR-498-5p, hsa-miR-5001-3p, hsa-miR-5001-5p, hsa-miR-500a-3p, hsa-miR-500a-5p, hsa-miR-501-3p, hsa-miR-5011-5p, hsa-miR-502-3p, hsa-miR-508-5p, hsa-miR-509-3-5p, hsa-miR-509-5p,
hsa-miR-5186, hsa-miR-5189-5p, hsa-miR-541-3p, hsa-miR-542-5p, hsa-miR-548aj-5p, hsa-miR-548c-3p, hsa-miR-548e-5p, hsa-miR-548f-5p, hsa-miR-548g-5p, hsa-miR-548s, hsa-miR-548x-5p, hsa-miR-551b-5p, hsa-miR-5571-5p, hsa-miR-5590-3p, hsa-miR-5703, hsa-miR-575, hsa-miR-576-3p, hsa-miR-5787, hsa-miR-588, hsa-miR-6077, hsa-miR-6086, hsa-miR-6089, hsa-miR-612, hsa-miR-6124, hsa-miR-615-3p,
hsa-miR-642a-3p, hsa-miR-642b-3p, hsa-miR-649, hsa-miR-6499-3p, hsa-miR-650, hsa-miR-6511a-5p, hsa-miR-6511b-5p, hsa-miR-6512-3p, hsa-miR-6513-5p, hsa-miR-6516-5p, hsa-miR-654-5p, hsa-miR-660-3p, hsa-miR-661, hsa-miR-665, hsa-miR-671-5p, hsa-miR-6720-5p, hsa-miR-6721-5p, hsa-miR-6722-3p, hsa-miR-6735-3p, hsa-miR-6736-5p, hsa-miR-6741-3p, hsa-miR-6742-3p, hsa-miR-6743-5p, hsa-miR-6746-5p, hsa-miR-6749-5p,
hsa-miR-6758-5p, hsa-miR-6762-5p, hsa-miR-6771-5p, hsa-miR-6774-5p, hsa-miR-6778-3p, hsa-miR-6779-5p, hsa-miR-6780a-5p, hsa-miR-6781-5p, hsa-miR-6783-3p, hsa-miR-6785-5p, hsa-miR-6788-5p, hsa-miR-6791-3p, hsa-miR-6799-5p, hsa-miR-6807-5p, hsa-miR-6808-5p, hsa-miR-6811-5p, hsa-miR-6823-5p, hsa-miR-6829-3p, hsa-miR-6830-5p, hsa-miR-6833-5p, hsa-miR-6836-3p, hsa-miR-6837-5p, hsa-miR-6845-5p, hsa-miR-6849-3p, hsa-miR-6852-5p,
hsa-miR-6856-5p, hsa-miR-6858-3p, hsa-miR-6860, hsa-miR-6883-3p, hsa-miR-6883-5p, hsa-miR-6884-5p, hsa-miR-6888-5p, hsa-miR-6890-3p, hsa-miR-6893-5p, hsa-miR-7106-5p, hsa-miR-7113-5p, hsa-miR-7114-5p, hsa-miR-7160-5p, hsa-miR-762, hsa-miR-766-3p, hsa-miR-766-5p, hsa-miR-7703, hsa-miR-7847-3p, hsa-miR-7977, hsa-miR-8063, hsa-miR-8080, hsa-miR-887-5p, hsa-miR-92a-3p, hsa-miR-92b-3p, hsa-miR-939-3p,
hsa-miR-940
